# hyaluronic acid binding

Organism: Danio rerio
Source: Gene Ontology annotations
Aspect: molecular function
Evidence codes: IBA biological aspect of ancestor; IDA direct assay; IEA electronic annotation

Binding to hyaluronic acid, a polymer composed of repeating dimeric units of glucuronic acid and N-acetyl glucosamine.

Genes annotated directly (6):
- impg2a (interphotoreceptor matrix proteoglycan 2a): enables, IBA
- cd44a (CD44 molecule (IN blood group) a): enables, IEA; IBA
- lyve1a (lymphatic vessel endothelial hyaluronic receptor 1a): enables, IDA; IEA; IBA
- cd44b (CD44 molecule (IN blood group) b): enables, IEA; IBA
- lyve1b (lymphatic vessel endothelial hyaluronic receptor 1b): enables, IEA; IBA
- laynb (layilin b): enables, IBA

Genes annotated directly: enables, IEA (14):
- hapln2 (hyaluronan and proteoglycan link protein 2)
- susd5 (sushi domain containing 5)
- bcan (brevican)
- hapln1a (hyaluronan and proteoglycan link protein 1a)
- stab2 (stabilin 2)
- ncana (neurocan a)
- hapln1b (hyaluronan and proteoglycan link protein 1b)
- hmmr (hyaluronan mediated motility receptor)
- vcana (versican a)
- hapln4 (hyaluronan and proteoglycan link protein 4)
- tnfaip6 (tumor necrosis factor, alpha-induced protein 6)
- ncanb (neurocan b)
- acanb (aggrecan b)
- acana (aggrecan a)

Identifier: GO:0005540
Synonyms: hyaluronan binding
Parent terms: is a carboxylic acid binding
